# PMC2699853__F1

Organism: Homo sapiens
Source: Harmonizome dataset PFOCR Pathway Figure Associations 2024
Set type: pathway
Association: protein-pathway associations extracted from figures in published literature
Measurement: association by literature curation

Diabetes alters the expression of multiple genes of the TGFB pathway (left side of the panel) and BMPs pathway (right side) in rat retinal vessels (Pathway Figure Optical Character Recognition, )

Genes (13):
- IFNGR2 (interferon gamma receptor 2)
- TIMP1 (TIMP metallopeptidase inhibitor 1)
- TXNIP (thioredoxin interacting protein)
- MXI1 (MAX interactor 1, dimerization protein)
- NOTCH1 (notch receptor 1)
- SOAT1 (sterol O-acyltransferase 1)
- BMPR1A (bone morphogenetic protein receptor type 1A)
- ELK3 (ETS transcription factor ELK3)
- HOXC8 (homeobox C8)
- TGFBR1 (transforming growth factor beta receptor 1)
- CD44 (CD44 molecule (IN blood group))
- NCOA3 (nuclear receptor coactivator 3)
- MT-CO1 (mitochondrially encoded cytochrome c oxidase I)

Study: PMC2699853
Link: https://pfocr.wikipathways.org/figures/PMC2699853__F1.html
